heterochromatin organization
Homo sapiens, Gene Ontology annotations

Any process that results in the specification, formation or maintenance of the physical structure of eukaryotic heterochromatin, a compact and highly condensed form of chromatin.

Identifier: GO:0070828
Synonyms: heterochromatin organisation
Parent terms: is a chromatin organization
Child terms with annotated genes: heterochromatin formation (236); heterochromatin boundary formation (2)
Aspect: biological process
Evidence codes: IBA biological aspect of ancestor; IDA direct assay; IEA electronic annotation; IMP mutant phenotype; ISS sequence or structural similarity

Genes annotated directly (11):
- CBX5 (chromobox 5): involved in, IDA PMID:40440427
- HP1BP3 (heterochromatin protein 1 binding protein 3): involved in, IMP PMID:24830416; IBA
- LOXL2 (lysyl oxidase like 2): involved in, IMP PMID:24239292
- MECOM (MDS1 and EVI1 complex locus): involved in, ISS
- MTHFR (methylenetetrahydrofolate reductase): acts upstream of, IDA PMID:24769206
- PRDM16 (PR/SET domain 16): involved in, ISS
- SETD7 (SET domain containing 7, histone lysine methyltransferase): acts upstream of or within, IDA PMID:23509280 | involved in, IBA; IEA
- SETDB1 (SET domain bifurcated histone lysine methyltransferase 1): involved in, IDA PMID:29234025; IBA
- SETDB2 (SET domain bifurcated histone lysine methyltransferase 2): involved in, IBA
- SNAI1 (snail family transcriptional repressor 1): involved in, ISS; IEA
- SUV39H1 (SUV39H1 histone lysine methyltransferase): involved in, IDA PMID:10949293; IDA PMID:11242053

Further genes annotated to more specific terms (233):
AEBP2, ARB2A, ARB2BP, ATF7IP, ATRX, AUTS2, BAHD1, BAP1, BAZ2A, BAZ2B, BCOR, BCORL1, BEND3, BMI1, C19orf84, CBX1, CBX2, CBX3, CBX4, CBX6, CBX7, CBX8, CDKN2B-AS1, CDYL, CENPV,
CSNK2A1, CSNK2A2, CSNK2B, DAXX, DDX4, DNMT1, DNMT3A, DNMT3L, DOT1L, E2F6, EED, EHMT1, EHMT2, EPOP, EZH1, EZH2, FKBP6, G2E3, H1-0, H1-2, H1-9P, H2AB1, H2AB2, H2AC1, H2AC11,
H2AC12, H2AC14, H2AC18, H2AC20, H2AC21, H2AC25, H2AC4, H2AC6, H2AC7, H2AJ, H2AL1Q, H2AL3, H2AP, H2AX, H2AZ1, H2AZ2, HAT1, HDAC1, HDAC2, HDAC3, HDAC8, HELLS, HMGA2, HMGB1, HNRNPK,
HNRNPU, Homo sapiens (human) HSALNT0147408, Homo sapiens (human) HSALNT0147409, Homo sapiens (human) HSALNT0147410, Homo sapiens (human) HSALNT0147411, Homo sapiens (human) HSALNT0147412, Homo sapiens (human) HSALNT0351369, Homo sapiens (human) LHRI_LNC1482.35, Homo sapiens (human) non-coding RNA, Homo sapiens (human) non-protein coding CDKN2B-AS1:10, Homo sapiens (human) non-protein coding CDKN2B-AS1:11, Homo sapiens (human) non-protein coding CDKN2B-AS1:12, Homo sapiens (human) non-protein coding CDKN2B-AS1:13, Homo sapiens (human) non-protein coding CDKN2B-AS1:14, Homo sapiens (human) non-protein coding CDKN2B-AS1:15, Homo sapiens (human) non-protein coding CDKN2B-AS1:16, Homo sapiens (human) non-protein coding CDKN2B-AS1:17, Homo sapiens (human) non-protein coding CDKN2B-AS1:18, Homo sapiens (human) non-protein coding CDKN2B-AS1:19, Homo sapiens (human) non-protein coding CDKN2B-AS1:27, Homo sapiens (human) non-protein coding CDKN2B-AS1:3, Homo sapiens (human) non-protein coding CDKN2B-AS1:4, Homo sapiens (human) non-protein coding CDKN2B-AS1:43, Homo sapiens (human) non-protein coding CDKN2B-AS1:44, Homo sapiens (human) non-protein coding CDKN2B-AS1:45,
Homo sapiens (human) non-protein coding CDKN2B-AS1:46, Homo sapiens (human) non-protein coding CDKN2B-AS1:47, Homo sapiens (human) non-protein coding CDKN2B-AS1:48, Homo sapiens (human) non-protein coding CDKN2B-AS1:5, Homo sapiens (human) non-protein coding CDKN2B-AS1:50, Homo sapiens (human) non-protein coding CDKN2B-AS1:51, Homo sapiens (human) non-protein coding CDKN2B-AS1:52, Homo sapiens (human) non-protein coding CDKN2B-AS1:53, Homo sapiens (human) non-protein coding CDKN2B-AS1:54, Homo sapiens (human) non-protein coding CDKN2B-AS1:55, Homo sapiens (human) non-protein coding CDKN2B-AS1:56, Homo sapiens (human) non-protein coding CDKN2B-AS1:57, Homo sapiens (human) non-protein coding CDKN2B-AS1:59, Homo sapiens (human) non-protein coding CDKN2B-AS1:60, Homo sapiens (human) non-protein coding CDKN2B-AS1:61, Homo sapiens (human) non-protein coding CDKN2B-AS1:62, Homo sapiens (human) non-protein coding CDKN2B-AS1:67, Homo sapiens (human) non-protein coding CDKN2B-AS1:68, Homo sapiens (human) non-protein coding CDKN2B-AS1:69, Homo sapiens (human) non-protein coding CDKN2B-AS1:70, Homo sapiens (human) non-protein coding CDKN2B-AS1:71, Homo sapiens (human) non-protein coding CDKN2B-AS1:72, Homo sapiens (human) non-protein coding CDKN2B-AS1:73, Homo sapiens (human) non-protein coding CDKN2B-AS1:74, Homo sapiens (human) non-protein coding CDKN2B-AS1:8,
Homo sapiens (human) non-protein coding CDKN2B-AS1:9, HOTAIR, JARID2, KAT8, KCNQ1OT1, KDM2B, KDM5A, KMT2D, KMT5A, L3MBTL1, L3MBTL2, LBR, LCOR, LMNA, LMNB1, LMNB2, LRIF1, MACROH2A1, MACROH2A2, MAEL, MAX, MBD1, MBD2, MBD3, MBD3L1,
MBD3L2, MBD3L2B, MBD3L3, MBD3L4, MBD3L5, METTL3, MGA, MORC2, MOV10L1, MPHOSPH8, MTF2, NRDE2, PARTICL, PCGF1, PCGF2, PCGF3, PCGF5, PCGF6, PHC1, PHC2, PHC3, PHF1, PHF19, PIWIL1, PIWIL2,
PIWIL4, PPHLN1, PPM1D, PTENP1-AS, RB1, RBBP4, RBBP7, RBM15, RBM15B, RESF1, RIF1, RING1, RLIM, RNF2, RRP8, RSF1, RYBP, SCMH1, SIN3A, SIRT1, SIRT2, SIRT6, SKP1, SMARCA1, SMARCA2,
SMARCA4, SMARCA5, SMARCAD1, SMCHD1, SMYD5, SPEN, SPIN1, SPOCD1, SPTY2D1, SUV39H2, SUZ12, TASOR, TDRD1, TDRD12, TDRD3, TDRD5, TDRD9, TEX15, TFDP1, TNP1, TNRC18, TRIM28, TRIP12, UBR2, UBR5,
UHRF1, XIST, YAF2, YTHDC1, ZNF304, ZNF512, ZNF512B, ZNFX1
